Vascular Calcification
Homo sapiens, Harmonizome dataset CTD Gene-Disease Associations

Abnormal calcification of the vasculature. (Human Phenotype Ontology, HP_0004934)

Link: http://ctdbase.org/detail.go?type=disease&acc=MESH:D061205
Set type: disease
Association: gene-disease associations by manual literature curation
Measurement: association by literature curation

Genes (12):
- MGP (matrix Gla protein)
- BGLAP (bone gamma-carboxyglutamate protein)
- BCL2 (BCL2 apoptosis regulator)
- GAS6 (growth arrest specific 6)
- MAPK3 (mitogen-activated protein kinase 3)
- SPP1 (secreted phosphoprotein 1)
- MAPK1 (mitogen-activated protein kinase 1)
- IL6 (interleukin 6)
- F2R (coagulation factor II thrombin receptor)
- COL1A1 (collagen type I alpha 1 chain)
- AKT1 (AKT serine/threonine kinase 1)
- RUNX2 (RUNX family transcription factor 2)
